# Norovirus Hu/Norwalk/20033/2009/VNM capsid protein VP1 (gene: VP1)

Organism: Homo sapiens
Source: Enrichr library Virus-Host PPI P-HIPSTer 2020
Set type: human proteins that interact, or are predicted to interact, with a virus or viral protein
Resource: http://phipster.org/

Genes (58):
AP2A1, APP, ARHGEF4, ATM, B2M, BAG3, BRCA1, CD8A, CDK2, CSNK2A1, CTNNB1, CUTA, EGFR, ENO1, EP300, ERBB2, ERBB3, EZR, FLNA, FN1, GRB2, GRK2, HLA-A, IGSF8, ITGA4,
KIR3DS1, LGALS1, LILRB1, LILRB2, MSN, NFKB1, NPM1, PFAS, PIK3R1, PSMB6, PSMB9, RELA, SFN, SQSTM1, SRC, STAT1, STAT3, SUMO1, SUMO2, TARS1, TERF1, TERF2, THBS1, TRIM21, UBC,
UBD, VCAM1, YWHAB, YWHAE, YWHAG, YWHAH, YWHAQ, YWHAZ
